Organism: Rattus norvegicus
Source: MSigDB C2, Enrichment Map gene sets
Note: members projected from human orthologs

Genes (66):
- Birc3 (baculoviral IAP repeat-containing 3)
- Psenen (presenilin enhancer gamma secretase subunit)
- Prkcz (protein kinase C, zeta)
- E2f1 (E2F transcription factor 1)
- Rhoc (ras homolog family member C)
- Maged1 (MAGE family member D1)
- Bdnf (brain-derived neurotrophic factor)
- Sort1 (sortilin 1)
- Ripk2 (receptor-interacting serine-threonine kinase 2)
- Ikbkb (inhibitor of nuclear factor kappa B kinase subunit beta)
- Xiap (X-linked inhibitor of apoptosis)
- Irak1 (interleukin-1 receptor-associated kinase 1)
- Arhgdia (Rho GDP dissociation inhibitor alpha)
- Rhob (ras homolog family member B)
- Prkacb (protein kinase cAMP-activated catalytic subunit beta)
- Pik3r1 (phosphoinositide-3-kinase regulatory subunit 1)
- Ngf (nerve growth factor)
- Smpd2 (sphingomyelin phosphodiesterase 2)
- Sqstm1 (sequestosome 1)
- Casp9 (caspase 9)
- Traf6 (TNF receptor associated factor 6)
- Casp6 (caspase 6)
- Aph1b (aph-1 homolog B, gamma secretase subunit)
- Rtn4r (reticulon 4 receptor)
- Mageh1 (MAGE family member H1)
- Ikbkg (inhibitor of nuclear factor kappa B kinase regulatory subunit gamma)
- Ncstn (nicastrin)
- Bad (BCL2-associated agonist of cell death)
- Ywhae (tyrosine 3-monooxygenase/tryptophan 5-monooxygenase activation protein, epsilon)
- Mapk9 (mitogen-activated protein kinase 9)
- Birc2 (baculoviral IAP repeat-containing 2)
- Myd88 (MYD88, innate immune signal transduction adaptor)
- Bcl2l11 (Bcl2-like 11)
- App (amyloid beta precursor protein)
- Ntrk1 (neurotrophic receptor tyrosine kinase 1)
- Furin (furin (paired basic amino acid cleaving enzyme))
- Shc1 (SHC adaptor protein 1)
- Mmp3 (matrix metallopeptidase 3)
- Ntf4 (neurotrophin 4)
- Diablo (diablo, IAP-binding mitochondrial protein)
- Apaf1 (apoptotic peptidase activating factor 1)
- Bex3 (brain expressed X-linked 3)
- Rtn4 (reticulon 4)
- Rhoa (ras homolog family member A)
- Ngfr (nerve growth factor receptor)
- Chuk (component of inhibitor of nuclear factor kappa B kinase complex)
- Casp3 (caspase 3)
- Ntf3 (neurotrophin 3)
- Akt1 (AKT serine/threonine kinase 1)
- Mag (myelin-associated glycoprotein)
- Prdm4 (PR/SET domain 4)
- Cycs (cytochrome c, somatic)
- Mapk8 (mitogen-activated protein kinase 8)
- Tp53 (tumor protein p53)
- Prkci (protein kinase C, iota)
- Adam17 (ADAM metallopeptidase domain 17)
- Plg (plasminogen)
- Omg (oligodendrocyte-myelin glycoprotein)
- Rac1 (Rac family small GTPase 1)
- Psen1 (presenilin 1)
- Bex1 (brain expressed X-linked 1)
- Nsmce3 (NSE3 component of SMC5/6 complex)
- Mapk10 (mitogen activated protein kinase 10)
- Mmp7 (matrix metallopeptidase 7)
- Zfp110 (zinc finger protein 110)
- Ndn (necdin, MAGE family member)

Pathway: PID_P75_NTR_PATHWAY
